JRKL (JRK like)
Homo sapiens, ChEA3 tissue library, skin

Content: genes co-expressed with the factor in samples of this tissue

Co-expressed genes (300):
HIF1A ITGB1 FAM91A1 ADAM9 RDX MANEA TAF13 SMIM15 RNF146 AC012671.2 RP11-815I22.1 PPP4R2 ACBD3 CCDC82 CEP290 SATB2 TENT4B SNX14 MRPL19 SGMS2 TSLIG3B LMAN1 SLC25A24 POM121L10P CCNQP1
THAP2 CYCSP52 RP11-438P9.1 GTF2H3 NANOGNBP2 KIF3A PRM3 MZT1P2 SEC62 RASSF6 KRAS MYL6BP1 AKR1C6P CLDN12 BTF3P6 UNC50 RPS3AP2 OSTCP1 BEND3P1 UBLCP1 LRRC37A11P ZSCAN12P1 RASSF9 DHX29 NFYB
CPD ZNF391 GLS RNF6 PTPN12 TRBJ2-2 CCNQP2 KLF12 EIF3A RP3-435K13.1 RP11-479I16.2 SYPL1 SSB ELL2 SLU7 LYSMD3 TMEM267 SLC35B3 VPS26AP1 ASPH PHKA1 C5orf24 TMED2 COX5BP2 UFL1
PM20D2 HSPB3 UBE2Q2 CPOX PRPS1P2 GOPC PTP4A1 MARK3P3 GNPNAT1 LINC03041 AGL TRBJ2-1 EHBP1 CTAGE1 CDC73 AC097463.1 RPE KARS1P2 UBQLNL DEFB109A PDHX SPCS3 TLCD5 HTR7P1 VPS26A
LAMTOR3 PYROXD1 ENOX2 MYL6P1 SLC38A2 RP11-511B7.1 ALCAM GTF2A1 ACTR2 SRP72 FZD6 CCDC54 CAMSAP2 FAR1 AIMP1 ZCCHC8 TMEM123 TMEM167B WBP4 GJD4 SGTB MBLAC2 ASAP2 PRKAA1 KLK2
SCOC F3 RP11-500M8.6 ATP2B1 ERO1A IBTK ZNF502 AC018892.3 AP1S3 MTPN PGAM1P7 RPL9P5 RP3-468K18.6 LPCAT2 CLDN20 VPS37A COPB1 HAUS3 ZNF550 IFT80 SLC35D1 ZC3H15 RAI14 HSPA13 KLHDC10
BBS10 BMI1 ATF1 OSGIN2 TMX3 TM9SF3 HMGN1P3 SEC23A PTPN11 RAP1B ZNF12 RTCA BEND6 RP11-513D4.1 ITGA2 BTF3P8 DCBLD2 RP11-77G22.2 SAMD8 SMARCE1 POU1F1 CWC27 DPY19L1 KCNAB1 RWDD4
NIFKP6 PIGM ZFP30 SUMO1P3 CRYBA1 MTND2P17 MACROD2 ARFGAP3 GFPT1 HMGN2P28 PALS1 AP1B1P1 RAB18 REST LIMA1 RP11-270L13.1 CMPK1 IFT70A FRA10AC1 SPTLC1P3 CATSPER2P1 LRIF1 DCPH1 GTF2IP7 PIWIL3
PFN2 GOLGA6L4 ERI1 RP11-745I13.1 MIGA1 IFT56 GFRAL POLI PRRC1 SPRYD7 CBFB RPSAP69 ZNF148 KIF5B CANX PHEX FNDC3B UCHL5 TSLIG3A ZNF280C RIMOC1 GALNT5 CATSPER2 KDELR2 LARP4
RP11-144C15.2 ATAD1 SMIM13 RB1 SUZ12 KRT18P10 RP11-108M12.2 RP11-88H1.1 DNAJB4 PBOV1 PCNP ARB2BP NADK2 GART CD164 RP11-55K22.2 FKBP14 POLR1F ARMCX3 SIX1 TXNL4B RP11-415D17.1 RP4-675G8.3 ZNF772 RP11-267N12.2
C2orf69 TBX5 CAAP1 ARID4B TMED7 TVP23B TBC1D3P4 OR7E55P SMIM43 HDHD2 CIBAR1 PLS1 EFR3A SEMA3C HMGB1P21 ARL13B ZNHIT6 PAQR3 MPHOSPH10 LPGAT1 EXOC1 SNAPC1 XPOT NUS1 PPP1R12A
NEK1 SLC22A15 ANKRD34A GRIK4 NCK1 PTGS2 CSNK1G3 AC112229.1 SGPP1 TRAM1 ALKBH3 RP11-365F18.1 TMED5 VPS35 DNAJC28 AP3S1 RP11-506B6.7 SMN2 GCLM ZRANB2 SLC9D1 ZBED11 PNPLA8 SUB1 UBA6
